Relations of Homo sapiens SYNGR3 in curated interaction databases, through Pathway Commons

SYNGR3 interacts with ACSF2 (IntAct/BioGRID) [PMID 32296183]; ARFIP1 (IntAct/BioGRID) [PMID 32296183]; ATP1B4 (BioGRID) [PMID 26186194, 33961781]; EHHADH (IntAct/BioGRID) [PMID 32296183]; ESR2 (BioGRID) [PMID 29509190]; GAD2 (IntAct/BioGRID) [PMID 32296183]; GLP1R (BioGRID) [PMID 23864651]; GPR12 (BioGRID) [PMID 33961781]; HSBP1L1 (IntAct/BioGRID) [PMID 32296183]; IRF3 (IntAct/BioGRID) [PMID 25609649]; KAT5 (IntAct) [PMID 32814053]; KLRC1 (BioGRID) [PMID 33961781]; KLRC2 (BioGRID) [PMID 33961781]; LMO3 (IntAct) [PMID 32814053]; MAPT (IntAct) [PMID 32812023, 35063084]; MAS1 (BioGRID) [PMID 33961781]; MIDN (IntAct/BioGRID) [PMID 32296183]; MPP1 (IntAct/BioGRID) [PMID 32296183]; NDRG4 (IntAct/BioGRID) [PMID 32296183]; PLIN3 (IntAct/BioGRID) [PMID 32296183]; PNKP (IntAct/BioGRID) [PMID 32296183]; PRKCA (IntAct) [PMID 32814053]; RUSF1 (BioGRID) [PMID 33961781]; SETDB1 (IntAct) [PMID 32814053]; SH3GLB1 (IntAct/BioGRID) [PMID 32296183, 32814053].
SYNGR3 interacts with SLC39A9 (IntAct/BioGRID) [PMID 28514442, 33961781]; SLC6A3 (BioGRID) [PMID 19357284]; SPG21 (IntAct/BioGRID) [PMID 32296183]; TMEM59 (BioGRID) [PMID 33961781]; TTPA (IntAct/BioGRID) [PMID 32296183]; TUBA8 (BioGRID) [PMID 32296183]; YWHAG (IntAct) [PMID 32814053].